Compound: W-13 ISOMER, DECYL ANALOG HYDROCHLORIDE
Species: Homo sapiens
Database: Probes & Drugs

Targets (16):
- ALOX15 (arachidonate 15-lipoxygenase): biochemical pActivity 4.8
- CALM1 (calmodulin 1): biochemical pActivity 6.33
- CYP1A2 (cytochrome P450 family 1 subfamily A member 2): biochemical pActivity 4.8
- CYP2C19 (cytochrome P450 family 2 subfamily C member 19): biochemical pActivity 7.1
- CYP2C9 (cytochrome P450 family 2 subfamily C member 9): biochemical pActivity 7.3
- CYP2D6 (cytochrome P450 family 2 subfamily D member 6 (gene/pseudogene)): biochemical pActivity 5.9
- CYP3A4 (cytochrome P450 family 3 subfamily A member 4): biochemical pActivity 5.6
- FFP: biochemical pActivity 4.3
- FPR2 (formyl peptide receptor 2): biochemical pActivity 6.33
- KMT2A (lysine methyltransferase 2A): biochemical pActivity 4.85
- LEF: biochemical pActivity 4.5
- MAPT (microtubule associated protein tau): biochemical pActivity 4.6
- MEN1 (menin 1): biochemical pActivity 4.85
- RORC (RAR related orphan receptor C): biochemical pActivity 4.47
- TP53 (tumor protein p53): biochemical pActivity 4.7
- TSHR (thyroid stimulating hormone receptor): biochemical pActivity 4.4
